Phenotype: sensitive to methylamine
Species: Schizosaccharomyces pombe
Database: PomBase single-locus phenotype annotations
Description: A phenotype observed in the vegetative growth phase of the life cycle in which cells show increased sensitivity to methylamine. Cells stop growing (and may die) at a concentration of methylamine that allows wild type cells to grow.
Identifier: FYPO:0001150
Synonyms: hypersensitive to methylamine; sensitive to methylamine during vegetative growth
Parent terms: is a increased sensitivity to chemical during vegetative growth

Genes whose perturbation gives this phenotype (1):
- ste20 (target of rapamycin complex 2 subunit ste20): ste20-3 (unknown, Not assayed or wild type, cell growth assay) PMID:10467002; ste20delta (deletion, cell growth assay) PMID:10467002
